PMC12188705-msphere.00110-25-s0007.pdf-100-THAP7_THAP7
Homo sapiens, Harmonizome dataset Rummagene Transcription Factor Associations 2026

Study: PMC12188705
Set type: transcription factor
Association: gene-transcription factor associations from automated text-mining of biomedical literature
Measurement: association by text-mining

Genes (69):
- ABHD17A (abhydrolase domain containing 17A, depalmitoylase)
- ABI3 (ABI family member 3)
- ADA (adenosine deaminase)
- ALKBH4 (alkB homolog 4, lysine demethylase)
- ASPSCR1 (ASPSCR1 tether for SLC2A4, UBX domain containing)
- ATN1 (atrophin 1)
- BOLA1 (bolA family member 1)
- CACTIN (cactin, spliceosome C complex subunit)
- CAND2 (cullin associated and neddylation dissociated 2 (putative))
- CAPN15 (calpain 15)
- CD151 (CD151 molecule (Raph blood group))
- CFAP410 (cilia and flagella associated protein 410)
- CLTB (clathrin light chain B)
- COL6A1 (collagen type VI alpha 1 chain)
- CORO1B (coronin 1B)
- DISP2 (dispatched RND transporter family member 2)
- EMC10 (ER membrane protein complex subunit 10)
- FASN (fatty acid synthase)
- FLNA (filamin A)
- FZR1 (fizzy and cell division cycle 20 related 1)
- GASK1B (golgi associated kinase 1B)
- GIT1 (GIT ArfGAP 1)
- H2AC4 (H2A clustered histone 4)
- HACL2 (2-hydroxyacyl-CoA lyase 2)
- HPS6 (HPS6 biogenesis of lysosomal organelles complex 2 subunit 3)
- HSPA1B (heat shock protein family A (Hsp70) member 1B)
- HSPA2 (heat shock protein family A (Hsp70) member 2)
- IGFLR1 (IGF like family receptor 1)
- KMT5C (lysine methyltransferase 5C)
- KRT8 (keratin 8)
- KRT80 (keratin 80)
- LENG9 (leukocyte receptor cluster member 9)
- LY6E (lymphocyte antigen 6 family member E)
- MARCKSL1 (MARCKS like 1)
- MIEF2 (mitochondrial elongation factor 2)
- MRPS12 (mitochondrial ribosomal protein S12)
- NAB2 (NGFI-A binding protein 2)
- NCAPH2 (non-SMC condensin II complex subunit H2)
- NDUFS7 (NADH:ubiquinone oxidoreductase core subunit S7)
- NOC2L (NOC2 like nucleolar associated transcriptional repressor)
- NUDT22 (nudix hydrolase 22)
- PALM3 (paralemmin 3)
- PHLDB3 (pleckstrin homology like domain family B member 3)
- PIAS4 (protein inhibitor of activated STAT 4)
- PKN3 (protein kinase N3)
- POLD1 (DNA polymerase delta 1, catalytic subunit)
- PTGES2 (prostaglandin E synthase 2)
- RAB40C (RAB40C, member RAS oncogene family)
- RIN1 (Ras and Rab interactor 1)
- SF3A2 (splicing factor 3a subunit 2)
- SGTA (small glutamine rich tetratricopeptide repeat co-chaperone alpha)
- SIPA1 (signal-induced proliferation-associated 1)
- SIVA1 (SIVA1 apoptosis inducing factor)
- SLC7A5 (solute carrier family 7 member 5)
- SMAD6 (SMAD family member 6)
- SOX12 (SRY-box transcription factor 12)
- SPATC1L (spermatogenesis and centriole associated 1 like)
- SUN2 (Sad1 and UNC84 domain containing 2)
- THAP8 (THAP domain containing 8)
- TK1 (thymidine kinase 1)
- TMEM115 (transmembrane protein 115)
- TRIP6 (thyroid hormone receptor interactor 6)
- TRMT2A (tRNA methyltransferase 2A)
- TSEN34 (tRNA splicing endonuclease subunit 34)
- UBE2M (ubiquitin conjugating enzyme E2 M)
- USP5 (ubiquitin specific peptidase 5)
- ZNF362 (zinc finger protein 362)
- ZNF428 (zinc finger protein 428)
- ZNF598 (zinc finger protein 598, E3 ubiquitin ligase)
